# limbic system development

Organism: Rattus norvegicus
Source: Gene Ontology annotations
Aspect: biological process
Evidence codes: IEA electronic annotation; ISO sequence orthology

The progression of the limbic system over time from its initial formation until its mature state. The limbic system is a collection of structures in the brain involved in emotion, motivation and emotional aspects of memory.

Genes annotated directly (2):
- Tbx3 (T-box transcription factor 3): acts upstream of or within, ISO
- Cntnap2 (contactin associated protein 2): involved in, IEA; ISO

Further genes annotated to more specific terms (185):
Abcc1, Acvr1c, Akap5, Akr1c14, Aldh1a3, Alk, Anxa3, Arpc5, Atat1, Atg16l1, Atp1a2, Atp2b4, Bax, Bbs1, Bbs2, Bbs4, Bcan, Bcas2, Bloc1s6, Btg2, Caps2, Casp3, Cdk5, Cdk5r1, Cdk5r2,
Cfl1, Chrna5, Crh, Crhr1, Crhr2, Crk, Crkl, Csf1r, Ctnnb1, Cyp11a1, Cyp17a1, Cyp19a1, Dab1, Dclk2, Dcx, Dlx1, Dlx2, Drd1, Drd2, Eif2b2, Eif2b3, Eif2b4, Eif2b5, Elp6, Emx2,
Enpp1, Epha5, Esr2, Ets1, Ezh1, Ezh2, Fbxo41, Fez1, Fezf2, Fgf13, Fgfr1, Fgfr2, Foxb1, Fxr1, Fxr2, Gabrb3, Gli3, Grin1, Grin2a, Grin2b, Grin3a, Grin3b, Gsk3b, Gsx1, Hap1,
Hdac1, Hdac2, Hnrnpk, Hsd17b3, Hsd17b7, Hsd3b1, Hsd3b2, Htr5a, Id4, Igf1r, Insr, Kcna1, Kcnq2, Kdm6b, Kif14, Kif3a, Kif5a, Kif5b, Kirrel3, Large1, Lef1, Lhx5, Lmx1a, Lrp8, Lypd6,
Mas1, Mdk, Mecp2, Mef2c, Mfsd2a, Mkks, Mme, Myc, Ncoa1, Ndnf, Nefh, Nefl, Nefm, Neurod1, Neurod6, Nf1, Nf2, Nfix, Nhlh2, Nkx2-1, Nkx2-6, Nme1, Nog, Nr2e1, Nr4a3,
Nrp1, Nrp2, Ogdh, Otp, Pafah1b1, Pak1, Pebp1, Phlpp1, Phlpp2, Pianp, Pitx2, Plxna1, Plxna3, Pomgnt1, Pomt2, Pou3f2, Ppp1r9b, Prdm13, Prop1, Prox1, Pten, Ptprs, Ptprz1, Rab3gap1, Ran,
Rara, Rax, Reln, Scn2a, Sct, Sema3a, Sema3e, Sema6b, Slc17a6, Slc32a1, Smo, Sox3, Srd5a1, Srd5a2, Srf, Tbr1, Tent2, Tmem108, Tp73, Tsc1, Tsku, Tuba1a, Uba6, Ubb, Uqcrq,
Usp9x, Vps13b, Wnt3a, Xrcc1, Xrn2, Ywhae, Zbtb18, Zeb2, Zic1, Zic3

Identifier: GO:0021761
Parent terms: is a system development; is a animal gross anatomical part developmental process; part of forebrain development
Child terms with annotated genes: amygdala development (9); cingulate gyrus development (1); hippocampus development (146); mammillary body development (2); nucleus accumbens development (1); orbitofrontal cortex development (6); hypothalamus development (40)
